GO term: adenosine receptor binding
Species: Homo sapiens
Database: Gene Ontology annotations
Description: Binding to an adenosine receptor.
Identifier: GO:0031685
Parent terms: is a G protein-coupled receptor binding
Child terms with annotated genes: A1 adenosine receptor binding (2); A2A adenosine receptor binding (3)
Aspect: molecular function
Evidence codes: IDA direct assay; IPI physical interaction

Genes annotated directly (2):
- USP4 (ubiquitin specific peptidase 4): enables, IPI with ADORA2A PMID:16339847
- ADA2 (adenosine deaminase 2): enables, IDA PMID:20147294

Further genes annotated to more specific terms (5):
- TSNAX (translin associated factor X)
- P2RY1 (purinergic receptor P2Y1)
- GRM5 (glutamate metabotropic receptor 5)
- P2RY2 (purinergic receptor P2Y2)
- NECAB2 (N-terminal EF-hand calcium binding protein 2)
